# NONHSAG045458

Organism: Homo sapiens
Source: miEAA, NPInter mature

microRNAs (6):
hsa-miR-340-5p, hsa-miR-361-3p, hsa-miR-876-5p, hsa-miR-6835-3p, hsa-miR-299-3p, hsa-miR-3167
